Disease: Recurrent depression
Species: Homo sapiens
Database: DisGeNET, curated associations
UMLS: C0221480
Class: Mental or Behavioral Dysfunction

Associated genes (9):
- SLC6A4 (solute carrier family 6 member 4): score 0.33; PSYGENET; 3 papers
- DRD1 (dopamine receptor D1): score 0.31; PSYGENET; 1 papers
- DRD2 (dopamine receptor D2): score 0.31; PSYGENET; 1 papers
- TOR1A (torsin family 1 member A): score 0.31; PSYGENET; 1 papers
- S100B (S100 calcium binding protein B): score 0.31; PSYGENET; 1 papers
- SLC6A2 (solute carrier family 6 member 2): score 0.31; PSYGENET; 2 papers
- TH (tyrosine hydroxylase): score 0.31; PSYGENET; 1 papers
- SLC5A7 (solute carrier family 5 member 7): score 0.31; PSYGENET; 1 papers
- DRD3 (dopamine receptor D3): score 0.30; PSYGENET; 1 papers
